C3HC4-type RING finger domain binding
Sus scrofa, Gene Ontology annotations

Binding to a C3HC4-type zinc finger domain of a protein. The C3HC4-type zinc finger is a variant of RING finger, is a cysteine-rich domain of 40 to 60 residues that coordinates two zinc ions, and has the consensus sequence: C-X2-C-X(9-39)-C-X(1-3)-H-X(2-3)-C-X2-C-X(4-48)-C-X2-C, where X is any amino acid. Many proteins containing a C3HC4-type RING finger play a key role in the ubiquitination pathway.

Identifier: GO:0055131
Parent terms: is a protein domain specific binding
Aspect: molecular function
Evidence codes: IEA electronic annotation

Genes annotated directly (3):
- DNAJA1 (DnaJ heat shock protein family (Hsp40) member A1): enables, IEA
- PINK1 (PTEN induced kinase 1): enables, IEA
- HSPA8 (heat shock protein family A (Hsp70) member 8): enables, IEA
